Gene list: FBXO41
Species: Homo sapiens
Database: Enrichr library Enrichr Submissions TF-Gene Coocurrence
Set type: genes that most often occur with a transcription factor in gene lists submitted by users
Resource: http://amp.pharm.mssm.edu/Enrichr

Genes (299):
ABAT, ABR, ADAM11, ADCY1, ADD2, ADGRB1, ADGRB2, ADGRB3, ADGRL1, AFF3, AGAP1, AGAP2, AGRN, ANK1, ANK2, ANK3, ANKS1B, APC2, ARHGAP26, ARNT2, ASPNAT, ATP1A3, ATP2B2, AURKB, B3GAT1,
BASP1, BCL11A, BCL11B, BCL9L, BEGAIN, BHLHE40, BRSK2, BSN, CACNA1A, CACNA1B, CACNA1C, CACNA1E, CACNA1H, CACNA1I, CACNA2D3, CACNB4, CADM1, CADM3, CADPS, CADPS2, CAMK1D, CAMK2A, CAMK2B, CAMK2N1, CAMKV,
CAMTA1, CAMTA2, CASKIN1, CCND2, CDK5R1, CDK5R2, CELF4, CELF5, CELSR1, CELSR2, CELSR3, CHD6, CHEK2, CIT, CLSTN2, CLSTN3, CNKSR2, CNTN1, CNTNAP2, CPLX1, CPLX2, CRMP1, CTNNA2, CTNND2, CYFIP2,
DAGLA, DCLK1, DDN, DDR2, DIRAS1, DLG2, DLG4, DLGAP1, DLGAP2, DLGAP3, DLGAP4, DMTN, DNAJC6, DNM1, DNMT3A, DPYSL2, DPYSL3, EEF1A2, EGR1, ELFN2, ENC1, ENO2, EPHA4, ERC2, FADS1,
FAIM2, FANCA, FBXL16, FGF12, FGFR1, FZD9, GABBR1, GABBR2, GABRB3, GAS7, GDAP1, GDF15, GNAO1, GNG4, GPI, GPRIN1, GRAMD1B, GRIA1, GRIA2, GRIK2, GRIK3, GRIN1, GRIN2B, GSE1, HHAT,
HIVEP3, HOOK1, HOOK2, ICAM5, INA, IQSEC1, IQSEC3, IRS2, ITM2C, JPH3, JPH4, KALRN, KCNAB2, KCNB1, KCNC1, KCNH4, KCNMA1, KCNQ2, KIF1A, KIF21B, KIF5A, KIF5C, KIFC2, L1CAM, LHFPL3,
LINGO1, LPAR1, LRIG1, LRP1, LRP8, MANEAL, MAP1B, MAP2, MAP3K9, MAPK10, MAPT, MAST1, MCF2L, MGAT5B, MICAL2, MMP24, MRTFA, MYT1L, NAV1, NAV2, NBEA, NCDN, NCOA3, NDRG4, NEFH,
NEGR1, NELL2, NEURL1, NFASC, NFIB, NFIX, NLGN2, NMNAT2, NPPC, NPTX1, NPTXR, NRCAM, NRXN1, NRXN2, NTRK2, OLFM1, PACSIN1, PCDH1, PCLO, PCSK2, PDE2A, PDE4D, PDPK1, PDZD4, PGBD5,
PHACTR1, PITPNM2, PKN1, PLCB1, PLEKHA6, PLXNA1, PNMA2, PPARGC1B, PPP1R16B, PPP2R2C, PRG2, PRICKLE2, PRKAR1B, PRKCB, PRKCE, PSD, PSD3, PTP4A3, PTPRN2, PXDN, RAB15, RAB3C, RAB6B, RAP1GAP, RAP1GAP2,
RAPGEF4, RASGEF1A, RASL10B, RBFOX3, RIMBP2, RIMS3, RIMS4, RORA, RTN1, RUNX1T1, SBK1, SCAMP5, SCG2, SCN2A, SCN8A, SEMA6B, SERPINB8, SEZ6L2, SH3GL2, SH3PXD2A, SHANK1, SHANK2, SHANK3, SLC12A5, SLC4A3,
SLC6A1, SLC6A17, SLC7A5, SLC8A1, SLC8A2, SLIT1, SMPD3, SNAP25, SNAP91, SNCB, SNPH, SPEG, SPOCK1, SPOCK2, SPTB, SPTBN2, SRCIN1, SRGAP3, STMN3, STXBP1, SULT4A1, SV2A, SV2B, SYN2, SYNE1,
SYNGR1, SYNGR3, SYNPO, SYP, SYT1, SYT13, SYT7, THY1, TMEM151B, TRAF3, TRIM9, TRIO, TSPOAP1, TTC9, TTYH3, TUB, TUBA4A, TUBB3, UNC13A, UNC5A, VGF, VSNL1, WASF1, WNK2
